# PD119393

Organism: Homo sapiens
Source: Probes & Drugs

Targets (14):
- ADRB2 (adrenoceptor beta 2): biochemical pActivity 5.56
- AMPC: biochemical pActivity 5.2
- HTR1A (5-hydroxytryptamine receptor 1A): cellular pActivity 5.77
- HTR2A (5-hydroxytryptamine receptor 2A): biochemical pActivity 5.94; cellular pActivity 6.0
- HTR2C (5-hydroxytryptamine receptor 2C): biochemical pActivity 5.73; cellular pActivity 5.72
- HTR5A (5-hydroxytryptamine receptor 5A): biochemical pActivity 6.07
- HTR6 (5-hydroxytryptamine receptor 6): biochemical pActivity 5.83
- HTR7 (5-hydroxytryptamine receptor 7): biochemical pActivity 6.55; cellular pActivity 6.55
- KDM4E (lysine demethylase 4E): biochemical pActivity 4.55
- KMT2A (lysine methyltransferase 2A): biochemical pActivity 4.6
- MAPT (microtubule associated protein tau): biochemical pActivity 4.88
- MEN1 (menin 1): biochemical pActivity 4.6
- NISCH (nischarin): biochemical pActivity 7.08
- POLB (DNA polymerase beta): biochemical pActivity 4.1
